Organism: Homo sapiens
Source: GeneSigDB
Tissue: Stem Cell
Study organism: Human
Platform: Custom cDNA Array
Source paper: PMID 16455954, Table21

Genes (54):
ACE, ADAM15, ADM, APLN, BCL3, BMP4, CCL2, CCN2, CCND3, CCR8, CRP, CXCL8, CXCR4, DLL1, DOCK2, ECM1, EDN1, ELN, EPAS1, FGF5, FGR, HPSE, ID1, ID3, IGF2,
INHCAP, ITGB5, KCNN4, KDR, KITLG, LBP, LEPR, LGALS9, LTC4S, MAPK9, MT2A, MVP, NDRG1, NFKBIA, NOS3, PLPP3, PROS1, PTHLH, PTPRJ, RGS3, SEMA3F, SERPINE1, SFTPD, STAT1, THBD,
THBS1, TIMP1, TRAF6, VWF

Signature: StemCell_Dekker06_107genes
Table 2. KLF2-responsive genes assigned to the principal categories of endothelial function * Fold change in the average micro array hybridization signal intensities (n=10) of Lenti-KLF2- over Lenti-mock-transduced HUVECs (P < .01).
